GO term: positive regulation of reciprocal meiotic recombination
Species: Candida dubliniensis CD36
Database: Gene Ontology annotations
Description: Any process that increases the frequency, rate or extent of recombination during meiosis. Reciprocal meiotic recombination is the cell cycle process in which double strand breaks are formed and repaired through a double Holliday junction intermediate.
Identifier: GO:0010845
Parent terms: is a regulation of reciprocal meiotic recombination; is a positive regulation of meiotic nuclear division; is a positive regulation of DNA recombination
Regulates: positively regulates reciprocal meiotic recombination
Aspect: biological process
Evidence codes: IEA electronic annotation

Genes annotated directly (1):
- CD36_21800 (serine/threonine protein kinase): acts upstream of or within, IEA
